Organism: Homo sapiens
Source: ChEA3 tissue library, breast
Content: genes co-expressed with the factor in samples of this tissue

Co-expressed genes (300):
POM121L8P MRTFA SKOR1 AC013467.1 GML ARMC5 UNC119 SNAI1P1 IGHV3-57 IGKV1OR2-3 RP11-145A3.4 OR2T1 RP11-272J7.6 RP11-726G23.11 HMGA1P7 TUBBP8 AC006499.4 ECEL1P1 OR51A9P CSH1 MAGEA7P RP4-775D17.1 RP11-586K12.5 CTD-3051L14.13 HMHB1
RP11-745K9.2 RP4-659I19.1 RP11-282M16.1 CSH2 RP3-358H7.1 FAM166AP9 NANOS2 OR51A6P APOL5 GAPDHP49 TRAV22 RP11-615J4.4 AC006499.5 BPIFC CTD-2183H9.7 RP11-485B17.9 OR51C4P DPP3P1 CTD-2224J9.7 ZYG11AP1 CTB-60E11.12 AC092570.3 CCND2P1 SMIM43 AC018880.1
AQP7P3 AVP KRT18P15 TGFBR3L RP11-231P20.6 RABAC1 CRYGC RP11-944L7.6 SERPINA13P ARF4P3 RP11-364B14.3 KRT18P29 RP11-537I16.2 RP3-468B3.4 HAUS1P3 PGBDF RPL35P9 TMEFF2 RP11-1315F8.2 AC006509.4 MAGEB3 KRTAP5-2 DRD5 MAP3K11 RANP7
TLE2 SIX5 RP11-192I24.1 CDX1 CPA1 AC009948.7 IFIT1P1 IRF2BP1 MTCO2P31 WFDC5 SMARCE1P2 RP11-195F19.5 CHRD CH17-53B9.4 CELP FKBP8 CT47A1 FAM231C RP3-431A14.4 CCDC42 AQP7P4 OR4F21 CTD-2299I21.1 RP11-14J7.7 STK31
RP11-63P12.2 RP11-598D12.4 ZNF169 DRD5P1 WDR6 SCAP RP11-72M10.5 VPS37C ELK2AP RP11-460B17.1 ZNF534 CIC FAM166AP2 RP11-374I15.1 ST13P6 WDR95P BTF3L4P1 OR4K4P RP11-326I11.1 TMEM222 PLEKHH3 VPS51 RP11-549A6.1 PSAPL1 BTF3L4P4
VN1R7P FCHO1 PRDX3P2 CLDN24 LTBP3 OR52J2P SIDT1 TOR2A DYNLL1P4 TERF1P3 SERPINA9 AC007016.3 ACKR1 OTUD7A CYP2C61P RP11-323K10.1 AC009303.3 AC019178.2 HDAC5 RNF31 TBC1D3P2 MEF2AP1 SCRN2 AKNAD1 OR10G7
ZER1 RPL14P5 POM121L1P RP13-565O16.2 IGLV3-29 TVP23BP1 OR5P4P PIK3IP1 RP11-386I14.2 ZDHHC1 RP11-157E21.2 PPIAP10 PRR23D1 FBXW4 WBP1 DIPK1C RP11-1006G14.5 NUMA1 RTN4RL1 WDTC1 NCKAP5L PRR23D2 POLRMT DAGLA RP11-864N7.1
CRP GPR32P1 CTBP1 TNRC18 ZNF865 RGS14 AOX3P SLC2A6 KIF13B SETP21 MXD4 PEX12 LZTS2 SLC26A1 CNGA4 FTLP12 INTS1 GOLGA8T RP11-244E17.1 CYP11B1 WDR24 ARHGEF17 EHMT2 HNRNPA1P43 GAA
LAMB2 OBSL1 RP11-529I21.2 PIP5K1C TNS2 BRS3 FAM90A13 LRP3 WASH2P AKAP1 GORASP1 DNAJB2 ANKRD62 FSCN2 OR4D11 GNPATP BTBD2 RP11-421N10.1 ZBTB48 CTC-463N11.1 OXT AMDHD2 FASTK IPMKP1 OSM
RP11-244F12.1 PIGQ FERRY3 RUSF1 OR5K1 OR4A8 TSC2 ARHGEF10L RP11-454P7.3 SLC12A9 CDIPT USP19 PAK4 SH3D19 EIF3G CACFD1 TRIM8 NKX3-2 GHDC PACS2 ATXN7L3 FIZ1 CLUHP4 HMGB3P10 SGSM3
CTDSP1 ELK2BP AL049829.1 TRBV4-2 PALM WDR81 XAB2 CCDC120 CUL7 RGS12 KCNK17 DHH ACTR1B ZNF213 MPND LDLRAD2 PNPLA2 KRT84 CBX7 IFNA7 RHO NHLH2 GLIS2 USP20 CDAN1
FAM234A ALK ACBD4 DMWD NCOR2 THAP2 RP11-690I21.1 AGRN SP9 FZR1 RP11-1223D19.5 TMEM259 SNX33 AC009477.7 RP11-567G24.1 AC004066.2 MAP1S PLEKHM2 IL17RA RP11-266L9.3 MED16 MCCD1P1 NISCH RP11-731D1.1 HSPA8P20

Transcription factor: ZBTB22 (zinc finger and BTB domain containing 22)
